Disease: juvenile myoclonic epilepsy
Species: Xenopus laevis
Database: Alliance of Genome Resources disease annotations
Description: A adolescence-adult electroclinical syndrome that is characterized by brief, involuntary twitching of a muscle or a group of muscles (myoclonus) early in the morning with onset between 12 and 18 years.
Identifier: DOID:4890
Synonyms: Adolescent Myoclonic Epilepsies; Adolescent Myoclonic Epilepsy; EJM; impulsive petit mal; Impulsive Petit Mal Epilepsy; Janz Impulsive Petit Mal
Parent terms: is a adolescence-adult electroclinical syndrome; is a Myoclonic Epilepsies
Child terms with annotated genes: juvenile myoclonic epilepsy 10 (1)
Evidence codes: IEA electronic annotation

Associated genes (4):
- clcn2.L (chloride voltage-gated channel 2 L homeolog): implicated via orthology, IEA based on CLCN2 (Hsa)
- clcn2.S (chloride voltage-gated channel 2 S homeolog): implicated via orthology, IEA based on CLCN2 (Hsa)
- efhc1.L (EF-hand domain (C-terminal) containing 1 L homeolog): implicated via orthology, IEA based on EFHC1 (Hsa)
- brd2.S (bromodomain containing 2 S homeolog): implicated via orthology, IEA based on BRD2 (Hsa)

Further genes annotated to more specific terms (1):
cilk1.L
